Organism: Mus musculus
Source: Mouse Genome Informatics, Mammalian Phenotype annotations of single-gene genotypes

Genes whose perturbation gives this phenotype (6):
- Antxr2 (anthrax toxin receptor 2): Antxr2<tm1.1Jkit>/Antxr2<tm1.1Jkit> PMID:22529944
- Cdc73 (cell division cycle 73, Paf1/RNA polymerase II complex component): Cdc73<Gt(RRE190)Byg>/Cdc73<+> PMID:28288139
- Col1a1 (collagen, type I, alpha 1): Col1a1<tm1Jae>/Col1a1<tm1Jae> PMID:7790374
- Itgb7 (integrin beta 7): Itgb7<tm1Cgn>/Itgb7<tm1Cgn> PMID:9421796
- Nr1h2 (nuclear receptor subfamily 1, group H, member 2): Nr1h2<tm1Djm>/Nr1h2<tm1Djm> PMID:17166844
- Tcf23 (transcription factor 23): Tcf23<em1Hoi>/Tcf23<em1Hoi> PMID:39014976

Further genes annotated to more specific terms (12):
- Csf1 (colony stimulating factor 1 (macrophage))
- Cyp19a1 (cytochrome P450, family 19, subfamily a, polypeptide 1)
- Fancl (Fanconi anemia, complementation group L)
- Fshr (follicle stimulating hormone receptor)
- Hoxa (homeobox A cluster)
- Kpna1 (karyopherin subunit alpha 1)
- Lhcgr (luteinizing hormone/choriogonadotropin receptor)
- Meox2 (mesenchyme homeobox 2)
- Npc1 (NPC intracellular cholesterol transporter 1)
- Npr2 (natriuretic peptide receptor 2)
- Pax8 (paired box 8)
- Wnt7a (WNT family member 7A)

Phenotype: abnormal myometrium morphology
any structural anomaly of the smooth muscle coat of the uterus, which forms the main mass of the organ and surrounds and supports the endometrium
Identifier: MP:0008256
Synonyms: abnormal uterine smooth muscle morphology
Parent terms: is a abnormal uterus morphology
Child terms with annotated genes: thin myometrium (11); myometrium hypoplasia (2)
